Organism: Danio rerio
Source: FishEnrichr library Phenotype GeneRIF
Set type: genes linked to the term through PubMed papers that mention both

Genes (9):
irf8, ism1, jak2a, kdm6bb, LOC101885606, myd88, sox4a, sp7, spi1b

Gene set: myeloid cell differentiation
